membrane destabilizing activity
Sus scrofa, Gene Ontology annotations

Binding to a membrane and increasing its permeability. This may lead to cell membrane lysis and cell content release.

Identifier: GO:0140912
Parent terms: is a molecular_function
Aspect: molecular function
Evidence codes: IBA biological aspect of ancestor; IEA electronic annotation

Genes annotated directly (2):
- NINJ1 (ninjurin 1): enables, IBA; IEA
- MROH1 (maestro heat like repeat family member 1): enables, IEA

Genes annotated directly: enables, IBA (6):
DEFB128, DEFB115, A0A8D0V7A2, LOC100521232, DEFB125, A0A8D0YLA6
